Gene list: Exc L5-6 THEMIS SMYD1 (L6 IT Car3) - Brain
Species: Homo sapiens
Database: Enrichr library HuBMAP ASCTplusB augmented 2022
Set type: marker genes of a cell type
Resource: https://hubmapconsortium.github.io/ccf-asct-reporter/

Genes (102):
UNC79 SCN8A UNC13A AJAP1 EPHA6 KCNA4 GABRG1 RAB3C PCSK2 DLGAP2 ERICH3 TMEM132B GRIN2B CSMD1 GLRA3 GABRA1 RIMS2 CCSER1 KCNS2 CDH12 ZNF483 GXYLT1P3 CNTNAP5 DOK6 FRMPD4
SLC7A14 CDH18 KCNH7 UPP2 GPRASP1 DLGAP1 MAGEE2 DLG2 OLFM3 SLC24A2 FAM135B ANKRD34C HYDIN2 ATP2B3 VSTM2A ATP2B2 GPR179 ERC2 CACNA1B ACSL6 MYT1L GRM5 GABRA4 CSMD3 FRRS1L
ZNF804B SYN3 HCN1 GRIN3A GRIN2A CDH9 CNTN1 MAGI2 UNC13C SYT16 MCF2 TRPC5 GPR61 NRXN1 SV2B LRRC7 HTR1A TNR ANKS1B GXYLT1P4 HTR5A NEXMIF MCF2L2 REPS2 KCNA2
SLC1A2 SCN2A C4orf50 AGBL4 RALYL GRM1 PHF24 SLC4A10 PEX5L JAKMIP1 ST8SIA3 UNC80 GPR22 FUT9 GABRG2 NWD2 KCNC2 RGS7BP SGCZ ATRNL1 GRM7 CACNA1E ADGRB3 STXBP5L ATP10A
DGKB GABRB2
